microRNA set: NONHSAG024482
Species: Homo sapiens
Database: miEAA, NPInter mature

microRNAs (1):
hsa-miR-1249-3p
